Transcription factor: ZNF296 (zinc finger protein 296)
Species: Homo sapiens
Database: ChEA3 tissue library, pancreas
Content: genes co-expressed with the factor in samples of this tissue

Co-expressed genes (300):
GRK6, RGS19, COTL1, RBM38, RBP7, ADISSP, RHOG, ANXA2R, CSK, PPP1R18, NEIL3, CCDC134, RBL1, DNMT1, MYBL2, AATF, E2F2, ACOT7, TACC3, DUSP7, CDC25B, MCM5, FAM53A, HOXB7, CDCA7L,
PFN1, CHAF1A, INCENP, NFYC, TOMM40, CTNNBL1, SRM, NDE1, NCAPH, KIF22, STIL, ARMC7, PLEKHF1, KIF15, IGFLR1, E2F1, CDT1, TK1, CENPO, PLK1, RUVBL2, P2RX5, MCM2, SUV39H1, DAXX,
GRWD1, MAD1L1, E2F8, SKA3, S1PR5, UBAC1, TROAP, ARMC6, EEF1D, CDC20, KIF14, LYAR, NSUN5, SNX8, MRPL12, NAA10, HASPIN, TEAD4, FARSA, PHF19, GPKOW, PRELID1, CCDC102A, MRGBP, C17orf67,
ADRM1, TAF4B, STK10, EHD1, KIFC1, POLE2, FAM110A, RAD51, SART1, SGF29, RALY, TOP1MT, ZNF367, ZNF575, TCFL5, ORC1, GATA2, MRPL4, MCM7, PSRC1, TCOF1, RBM42, SH3KBP1, NFATC1, ZMYND19,
H2AX, ELF4, BCL2L12, C19orf47, CDCA4, ICAM3, PRX, HROB, FADD, PPP1CA, RAD54L, CGAS, POLA2, STK4, ARRB2, CDCA5, KIF2C, RASSF3, KIF24, RNASEH2A, CCDC15, PPAN, TEDC2, KNL1, IMPDH1,
DEF6, CCNE1, SH2B2, FANCG, DTL, WDR62, ESPL1, TRAIP, YDJC, CABLES2, ANP32B, OTX1, VARS1, RPL28, PVRIG, AC243687.1, ZIC5, IKBKG, CDCA8, EED, AURKA, LAS1L, LIG1, BANP, HNRNPA1P10,
RAD18, GINS1, GTSE1, DDX27, C9orf40, SARS2, NCAPD2, E2F4, POC1A, LMNB2, HSPBP1, MCM10, MYBL1, FNBP1, CCDC22, RAC2, TBC1D31, IRAK1, EIF3G, CCNF, BLM, PA2G4, IER5, DCLRE1B, CIT,
CDC45, ACTB, EMD, UHRF1, MTMR14, PPM1F, NOB1, SLF1, KIF18A, ORAI1, RFLNB, MRPL38, PTMA, AURKB, POLE4, AIF1L, AC004967.7, ACD, TYMS, SNRPB, ALYREF, MGME1, BRME1, RRP9, TRIP13,
PKMYT1, HYAL3, BRIP1, TAF4, HDGF, CDC25A, HJURP, RHEBL1, KIF4A, CENPH, FASTKD4, ATAD3A, RPL8, LBX2, U2AF2, ERFE, MCIDAS, FOXM1, PRKAR1B, TCF19, RACGAP1, RNF135, KCTD5, LHX6, MEPCE,
SHCBP1, TP53, EZH2, SYTL3, RPLP2, SPAG5, HENMT1, CENPA, DLK2, MTHFD1, UBE2C, SAC3D1, UTP14A, GPSM3, FANCA, DSCC1, RP11-686D22.7, PPP2R5D, SLFN12, CKAP2L, RFC2, CNFN, AC112497.1, NHERF2, MCM3,
CFL1, UBL4A, CTU2, ADA, PPP1R9B, DNA2, ZC3H18, CEP72, DEK, CLMB, DNAAF5, MCM6, SIGMAR1, PPM1G, CCDC137, CAD, EEFSEC, IPO4, APEX2, SPC24, MAP3K14, CMTM1, SAMD1, HMGB2, DCPS,
DHX37, NCAPG, SMC4, KIF20B, NAT10, BOP1, RNF166, LIN9, C19orf33, PKN3, FAM81A, TUBG1, CDCA7, OSR2, CKAP2, CA5BP1, OPRL1, GPATCH1, CRYBG1, DTYMK, CSNK2B, MYBBP1A, ATIC, NCAPG2, BCL2L2-PABPN1
